Organism: Danio rerio
Source: Gene Ontology annotations
Aspect: molecular function
Evidence codes: IBA biological aspect of ancestor; IEA electronic annotation; ISS sequence or structural similarity

Genes annotated directly (7):
- carm1 (coactivator associated arginine methyltransferase 1): enables, IEA; ISS
- carm1l (coactivator-associated arginine methyltransferase 1, like): enables, IEA
- prmt1 (protein arginine methyltransferase 1): enables, IEA
- prmt2 (protein arginine methyltransferase 2): enables, IEA; IBA
- prmt6 (protein arginine methyltransferase 6): enables, IEA; ISS; IBA
- prmt7 (protein arginine methyltransferase 7): enables, IEA; IBA
- prmt8b (protein arginine methyltransferase 8b): enables, IEA; ISS

Further genes annotated to more specific terms (2):
mettl23, ndufaf7

GO term: protein-arginine N-methyltransferase activity
Catalysis of the reaction: S-adenosyl-L-methionine + (protein)-arginine = S-adenosyl-L-homocysteine + (protein)-N-methyl-arginine.
Identifier: GO:0016274
Synonyms: PRMT activity
Parent terms: is a protein methyltransferase activity; is a arginine N-methyltransferase activity
Child terms with annotated genes: protein-arginine omega-N monomethyltransferase activity (4); protein-arginine omega-N asymmetric methyltransferase activity (7); protein-arginine omega-N symmetric methyltransferase activity (2); histone H3R17 methyltransferase activity (2); histone H4R3 methyltransferase activity (3); histone H3R2 methyltransferase activity (2); histone H2AR3 methyltransferase activity (1); histone H3R26 methyltransferase activity (1)
